Organism: Homo sapiens
Source: GeneSigDB
Tissue: Breast
Study organism: Human
Platform: affy_U133A_2
Source paper: PMID 18757322, TableS31

Genes (498):
ABCD4, ACAA2, ACADSB, ACAT1, ACKR3, ACSS3, ADAM2, ADARB1, ADCY1, ADD3, AKAP9, ALDH3A2, ALDH6A1, ALDH7A1, ANG, ANK3, ANKRA2, ANKRD10, APAF1, APBB2, APEX1, APPBP2, APPL2, AQP3, ARB2A,
ARHGAP32, ARID4A, ARID5B, ARMCX1, ATG14, ATP2B4, ATP7A, ATP8A1, ATP8A2, ATXN3, AUH, B3GALT4, BAMBI, BBC3, BBOF1, BBS10, BBS9, BCL2, BCL6, BDH2, BET1, BEX4, BIK, BLNK, BNIP3L,
BPTF, BRD8, BRWD1, BTG1, C14orf93, C1GALT1C1, C1orf115, C2CD5, CADM1, CAMK2G, CAND1, CAPN9, CAST, CAV1, CBLB, CCDC28A, CCNG1, CCNG2, CD302, CD55, CDK19, CEP63, CEP68, CHST12, CHST15,
CITED2, CLMN, CNOT8, COL21A1, COL9A3, COMMD9, COPB1, COQ8A, CPD, CRIPT, CRYL1, CRYZL1, CTC-338M12.4, CTDSP2, CTNND1, CTR9, CTSF, CUL4B, CXCR4, CYBRD1, CYP26B1, DCAF11, DCAF6, DDX43, DEPTOR,
DET1, DHX40, DIAPH2, DIO1, DIRAS2, DNAAF1, DNAAF4, DPY19L4, DRAM1, DYNC2H1, DYNC2LI1, DZIP3, EAPP, EFCAB11, EFHD1, EFNA1, EHHADH, EIF2AK1, EIF4A2, ELF3, ELOVL2, EPHX2, ERBB3, ERBB4, ERCC5,
ERMAP, EXD2, EXOC1, FAM110B, FAM111A, FAM114A1, FAM149B1, FANCF, FAXDC2, FBN2, FBXL4, FBXO3, FEZ1, FGF13, FGFR2, FHL1, FMO5, FOS, FOXN3, FOXO1, FRAT1, FRAT2, FRY, FUCA1, FXR1,
FXYD3, FYCO1, FZD2, GABARAPL2, GABARAPL3, GALC, GLRX, GLT8D1, GLUL, GMPR2, GNA14, GNS, GOLGB1, GOLPH3L, GPR137B, GPRC5A, GRB14, GRN, GSAP, GTF2A1L, GTF2IRD2B, GUSB, H1-2, H2AC17, H2AC19,
H2AC25, H2AC6, H2AC8, H2BC21, H2BC4, H2BC5, H2BC8, H3C12, HBP1, HEATR6, HECA, HERC6, HLA-DQB1, HMGCL, HNMT, HSD17B11, HSD17B6, HTR2C, ICE2, IFITM1, IGBP1, IGSF3, IL1R1, IL6ST, ING4,
INPP5K, INSR, IP6K2, IRF1, IRS1, IRS2, ITGB5, ITM2B, JADE3, JAK1, JHY, KANSL1L, KCNJ8, KCNMA1, KCNN2, KDM3A, KDM5B, KDM7A, KHNYN, KIAA0513, KIF3C, KIFAP3, KIZ, KLHDC2, KLHL24,
KRCC1, LAMB1, LANCL1, LARGE1, LDLRAD4, LETMD1, LGALS8, LIMA1, LMBRD1, LMCD1, LMO2, LRIG1, LTA4H, MAGED2, MANBA, MAOA, MAP2K6, MAP3K8, MARCHF8, MARF1, MATN2, MBTPS1, MCCC1, MED23, MET,
MIA3, MINDY1, MKRN1, MLPH, MME, MNT, MSMB, MT1F, MT1X, MTUS1, MXI1, MYB, MYCL, MYOF, N4BP2L1, NAGPA, NAT1, NBAS, NBR1, NCOA2, NCOA4, NDRG1, NEDD4L, NEK11, NEK7,
NELL2, NFIB, NME5, NMI, NNT, NPY1R, NPY5R, NR2C1, NR2F2, NR3C1, NREP, NRIP1, NUDT2, OFD1, OPN3, OPTN, ORAI3, OSBPL1A, OSBPL9, OSER1, OTULINL, PAH, PALMD, PARP4P2, PARVA,
PBX1, PBXIP1, PCMTD2, PCNX4, PCSK6, PCTP, PDCD4, PDK2, PEX1, PEX11A, PGCKA1, PGM3, PHF3, PIGP, PIGV, PIK3C3, PIK3CA, PIK3IP1, PINK1, PKP4, PLCL1, PLIN2, PLK2, PLPP3, PLSCR4,
PMP22, PMPCB, PNRC1, PNRC2, POF1B, POLR2M, POT1, PPOX, PPP1R3D, PPT1, PRCP, PRMT2, PROS1, PRUNE1, PSD3, PSD4, PTCH1, PTGER3, PTGER4, PTPN13, PTPN2, QKI, RAB29, RAB40B, RAB9A,
RAI2, RALBP1, RALGPS1, RAMP1, RAPGEF4, RB1CC1, RBL2, RBM7, RBMX, RCBTB1, RCBTB2, REPS2, RESF1, RETREG1, RETREG2, REXO2, RFX5, RHOBTB1, RIN2, RLN2, RNASE4, RNF103, RP11-244H3.2, RRAGB, RSBN1,
RSRP1, RTN2, RUFY1, RWDD2A, SAP18, SCUBE2, SECISBP2L, SELENBP1, SELENOP, SEPTIN10P1, SERINC1, SERPINB1, SGK3, SGMS1, SH3BP5, SH3YL1, SIDT2, SIRT1, SLC1A2, SLC24A1, SLC24A3, SLC27A6, SLC29A3, SLC2A10, SLC35D2,
SLC35E2B, SMARCE1, SMPDL3A, SNORA11, SNX1, SNX10, SOCS1, SOCS2, SORL1, SOS2, SOX3, SP100, SP110, SPATA7, SPRY1, SPSB3, SPTLC2, ST6GALNAC2, STON1, STXBP3, SUSD6, SYCP2, SYF2, SYNRG, TACC1,
TAF1D, TBC1D15, TBC1D19, TBC1D5, TBC1D9, TCEAL1, TCF7L1, TDRD7, TFPI, TGFBI, THADA, THG1L, THNSL1, TIMP3, TMEM106B, TMEM131L, TMEM135, TMEM187, TMEM254, TMEM59, TMEM94, TMT1A, TNFRSF11B, TOM1L1, TPK1,
TPP1, TRAPPC6A, TRIM13, TRIM2, TRIM8, TRMT1L, TSG101, TSPAN12, TTC23, TTC33, TYRP1, UBE2I, UBE3B, ULK2, UPK1A, VAV3, VPS41, VPS4B, VRK3, VSIG10, WASHC2C, WASHC3, WDR19, WDR45, WDR48,
WDR70, WIPF1, WIPI1, WIPI2, XPC, YPEL1, YPEL5, ZBED8, ZBTB10, ZDHHC7, ZFYVE26, ZHX2, ZKSCAN4, ZNF227, ZNF277, ZNF280D, ZNF302, ZNF318, ZNF32, ZNF33B, ZNF345, ZNF350, ZNF394

Signature: Breast_Creighton08_584genes
Supplementary Data File 3
